GDPD5 (Homo sapiens): relations recorded in curated interaction databases

GDPD5 interacts with AARSD1 (BioGRID) [PMID 33961781]; ADCY6 (IntAct/BioGRID) [PMID 28514442]; BAG5 (BioGRID) [PMID 33961781]; C1orf43 (IntAct/BioGRID) [PMID 28514442, 33961781]; CHSY3 (IntAct/BioGRID) [PMID 28514442]; CLINT1 (IntAct/BioGRID) [PMID 26871637]; EDA (IntAct/BioGRID) [PMID 28514442, 33961781]; FDFT1 (BioGRID) [PMID 33961781]; GET4 (BioGRID) [PMID 33961781]; GOLIM4 (IntAct/BioGRID) [PMID 28514442, 33961781]; GPD2 (IntAct/BioGRID) [PMID 28514442, 33961781]; GPR89A (BioGRID) [PMID 28514442]; GPR89B (IntAct/BioGRID) [PMID 28514442]; GPRC5C (IntAct/BioGRID) [PMID 28514442, 33961781]; HSPA2 (BioGRID) [PMID 33961781]; HSPA8 (BioGRID) [PMID 33961781]; IGSF8 (IntAct/BioGRID) [PMID 28514442, 33961781]; KCNJ11 (IntAct/BioGRID) [PMID 28514442, 33961781]; KLHL15 (BioGRID) [PMID 33961781]; KRTAP26-1 (IntAct/BioGRID) [PMID 25416956, 31515488]; LEMD2 (IntAct/BioGRID) [PMID 28514442, 33961781]; LYPD3 (BioGRID) [PMID 26186194]; MTARC1 (IntAct/BioGRID) [PMID 28514442, 33961781]; NDC1 (IntAct/BioGRID) [PMID 28514442]; NDUFA12 (IntAct/BioGRID) [PMID 28514442, 33961781].
GDPD5 interacts with NDUFS4 (IntAct/BioGRID) [PMID 28514442, 33961781]; NDUFS6 (IntAct/BioGRID) [PMID 28514442]; PEX5 (IntAct/BioGRID) [PMID 25416956]; PIGQ (IntAct/BioGRID) [PMID 28514442, 33961781]; PIP4P2 (IntAct/BioGRID) [PMID 28514442, 33961781]; PLSCR1 (BioGRID) [PMID 25416956]; PRDM5 (BioGRID) [PMID 33961781]; PRKD2 (BioGRID) [PMID 33961781]; PRXL2A (IntAct/BioGRID) [PMID 28514442]; PTGES3L-AARSD1 (BioGRID) [PMID 33961781]; RETSAT (IntAct/BioGRID) [PMID 28514442, 33961781]; ROBO1 (IntAct/BioGRID) [PMID 28514442, 33961781]; RUVBL2 (BioGRID) [PMID 33961781]; SCAMP4 (IntAct/BioGRID) [PMID 28514442, 33961781]; SELENOT (IntAct/BioGRID) [PMID 28514442, 33961781]; SGPP1 (IntAct/BioGRID) [PMID 28514442, 33961781]; SIAH1 (IntAct/BioGRID) [PMID 25416956]; STX16 (BioGRID) [PMID 33961781]; STX7 (IntAct/BioGRID) [PMID 28514442, 33961781]; STX8 (IntAct/BioGRID) [PMID 28514442, 33961781]; TEX264 (IntAct/BioGRID) [PMID 28514442, 33961781]; THEM6 (IntAct/BioGRID) [PMID 28514442, 33961781]; TM9SF3 (BioGRID) [PMID 33961781]; TMEM205 (IntAct/BioGRID) [PMID 28514442]; TOP3B (BioGRID) [PMID 35748872].
GDPD5 interacts with TRIP6 (BioGRID) [PMID 25416956, 33961781]; TYW1 (IntAct/BioGRID) [PMID 28514442, 33961781]; VTI1B (IntAct/BioGRID) [PMID 28514442, 33961781]; ZDHHC18 (IntAct/BioGRID) [PMID 28514442, 33961781]; ZDHHC9 (IntAct/BioGRID) [PMID 28514442, 33961781]; ZMPSTE24 (IntAct/BioGRID) [PMID 28514442, 33961781].